# negative regulation of innate immune response (GO:0045824)

Organism: Rattus norvegicus
Source: miEAA, GO Annotations indirect mature

microRNAs (3):
- rno-miR-7a-5p
- rno-miR-152-3p
- rno-miR-7b
